Gene list: Ornithine carbamoyltransferase deficiency
Species: Homo sapiens
Database: Enrichr library DisGeNET
Set type: genes associated with a disease
Resource: https://www.disgenet.org

Genes (10):
- AAVS1 (adeno-associated virus integration site 1)
- BEST1 (bestrophin 1)
- DMD (dystrophin)
- F7 (coagulation factor VII)
- GLUL (glutamate-ammonia ligase)
- OTC (ornithine transcarbamylase)
- PLXNA2 (plexin A2)
- RPGR (retinitis pigmentosa GTPase regulator)
- SLC25A15 (solute carrier family 25 member 15)
- TSPAN7 (tetraspanin 7)
